# GATAD2B (GATA zinc finger domain containing 2B)

Organism: Homo sapiens
Source: TransmiR v3, ChIP-seq

Level 1: binding at a predicted promoter (32):
hsa-mir-3188, hsa-mir-6724-2, hsa-mir-3671, hsa-mir-219a-1, hsa-mir-3648-2, hsa-mir-181d, hsa-mir-3180-1, hsa-mir-1302-10, hsa-mir-101-1, hsa-mir-6724-1, hsa-mir-6859-2, hsa-mir-3180-2, hsa-mir-3180-5, hsa-mir-301b, hsa-mir-6724-4, hsa-mir-10401, hsa-mir-12136, hsa-mir-4425, hsa-mir-3648-1, hsa-mir-6511a-2, hsa-mir-4322, hsa-mir-4477b, hsa-mir-10396b, hsa-mir-5684, hsa-mir-1225,
hsa-mir-181c, hsa-mir-3180-3, hsa-mir-10396a, hsa-mir-4477a, hsa-mir-130b, hsa-mir-6724-3, hsa-mir-6770-2

Level 2: binding at a promoter supported by high-throughput data (25):
hsa-mir-576, hsa-mir-21, hsa-mir-6511b-1, hsa-mir-941-5, hsa-mir-6816, hsa-mir-4651, hsa-mir-941-1, hsa-mir-6831, hsa-mir-6859-3, hsa-mir-6515, hsa-mir-1306, hsa-mir-941-2, hsa-mir-6511a-1, hsa-mir-941-4, hsa-mir-941-3, hsa-mir-4485, hsa-mir-6770-1, hsa-mir-2909, hsa-mir-640, hsa-mir-1236, hsa-mir-3618, hsa-mir-4722, hsa-mir-612, hsa-mir-6770-3, hsa-mir-6797
